TP53-22127205-IMR90-HUMAN
Homo sapiens, Harmonizome dataset ChEA Transcription Factor Binding Site Profiles

Study: PMID:22127205
Set type: transcription factor binding site profile
Association: gene-transcription factor binding site profile associations from low-throughput or high-throughput transcription factor functional studies
Measurement: association by data aggregation

Genes (937):
SCIN P2RY2 TGDS ADIPOR1 FBXW4 MIR23A CCDC85B PPP1R1B ANKRD12 SPAG9 KCNH4 TRIM5 SDK2 GPC1 CORT KBTBD6 SLC30A1 DHDH LASP1 SCN4B CIMIP2A ACBD6 NOTCH1 DVL2 EDN2
CEP131 TEX44 CFL1P1 VPS13C GPC3 STARD4 ANKRD11 EDF1 FASN MCPH1 SELENOM BAX TPM2 CCDC158 STAT5B NAALADL1 STAG3 SNORD92 SNORD102 PTPRM TYMSOS SNORD12 MIR937 DNAJC22 LMNB1
SRA1 ULK2 MIR324 AIMP1 MIR30C2 MOB1B RAB42 MUTYH DENND2D SMIM7 GSDMA RGP1 GML LACTB E2F7 RGS8 ITPA ST20-AS1 EDC3 SNORD12C USP6 MTMR10 KLLN LINC00475 C11orf68
POU2F3 DEAF1 PUF60 LRFN4 MICALL1 RRBP1 DYNLT4 TSLIG3B YAP1 SLC12A4 COL11A2 GAL3ST4 NEURL4 PALLD MAN1C1 DDX42 LOC100130691 PRR5 NSFL1C C1orf122 LOC100303749 MIR7-2 VAC14 CCDC57 SLC16A3
GDNF ARL8B MED4 CRELD1 MIR1179 ACADVL TCAM1P FOSL1 NUDCD2 RTKN BABAM2 BRAT1 DCP1A TXNDC15 FTL TMEM80 APBB2 IL33 MDP1 CIMAP3 CTDNEP1 PLS1 RECK NEK7 GARIN5B
ARL2 PRRT3 SACK1C SNORD12B TM9SF1 PCNX2 PSMD3 IL11 ARID3A IGF2BP2 YRDC PPP4R1 ATRIP DPEP3 COX6B2 OSM GLRX2 S100A3 FOXN3 USP10 MAK16 INPP5K PGD SEZ6 AJM1
NECTIN1 TBX2 RTP1 POU3F1 NEUROD2 GNRH2 HOXA3 RPL23 MGAT2 MIR671 ZSCAN30 SERTAD1 EVC LINC00189 ATL1 NSUN2 CCDC51 CROCC TRIM22 HS3ST3B1 SNORA44 CHAMP1 SAMD12 UBXN2A FITM2
CROCCP2 FCHO2 PPP4R3A ACTN4 BTBD19 RBBP4 TUSC3 ZSCAN10 ELAPOR1 IGFL3 MIEN1 FHL2 DGCR6 STAT6 UBR5 PDLIM7 GPX1 BCAS3 CLUL1 TPX2 PLXNB2 SUSD1 RSBN1L NKX3-1 IL17RC
DMRTC2 EPS8L2 KITLG TRPV4 CLDN1 TRPM1 SACS PHPT1 AGAP1 OR52K2 REX1BD MDK HOXA4 CSRP1 CYP3A7 ANKRD40CL PHF12 ASCC3 NBPF1 LOC344967 CREB3 ENO2 GPATCH1 HAAO TRPC2
ACAP1 MAD1L1 ZNF594 YWHAH STK17A ATP2A2 NEAT1 SYNC RPL21 PRKAG2 CRLF1 CAPZA2 SMARCD3 DDX41 GLB1L CCNG1 UST MIR661 GCC2 NTPCR KIF2A TMEFF1 OAT GNG7 RPL36AL
LRP1 GLG1 TTI2 CDKN1A ACTA2 OBSL1 EIF5A MAP4K4 TMEM106C PSMC5 TOE1 CAPN12 SNORD99 TRANK1 FRMD4A ADGRB2 CCND2 PAK6 SRC SIRPB2 TOR4A C2CD4A ST20 PP14571 RPP25
BEST4 YWHAH-AS1 SCAMP1 ATN1 IKZF3 PCBD2 RASL11A LYST HGFAC CHRM4 LOC81691 ZNF337 LYPD5 STEAP3 LYSET COX18 ORC4 ADPGK PLXDC1 RILP TRAPPC14 NPM2 PTPN14 SKA3 PI4KA
FIBP IGF2BP2-AS1 PLN MAMDC4 BLTP2 RCN1 SKI MRPL57 PRR14 CLEC18B MANEAL NELFB GPM6A ARHGEF3 AMOTL2 FDXR DHX37 HDAC11 LBX1 SCIMP MGRN1 SCRIB SPATA18 POLR2I LOXHD1
ISG20 SLC12A2 NFKBIZ KCTD18 C15orf61 TLCD5 CAVIN2 EIF3K CTSW TCF23 MYCL MGC12916 SLC2A8 PVT1 TRIM55 CAMK4 TSGA10 ALAD M6PR PLK3 NUDT15 MIR24-2 LAPTM5 NHS CHI3L2
SGO2 GDF15 HEPHL1 SPATS2 POFUT3 LSG1 CFTR HSF2BP ARHGAP26 PLXNB1 CEP68 HOXA5 MLLT10 AAMDC ABHD1 AKAP9 ZC3H7B ALOX5 VAPA RAP2B H3-3A TBC1D4 MARCHF8 AGPS COX5A
SMU1 CARS1 ISYNA1 XPC SLC25A15 SCAND1 ARHGAP23 DCAF12 PHF20 ZFAND2B TMEM44 CLRN3 UNC45A TCN2 TSPAN14 DCUN1D3 UBTF VOPP1 BTG2 PTP4A1 INHA HCRT RTN3 CWF19L1 TEPSIN
ACSF2 LIF TMEM230 CIAO2B CHD9 CFAP20DC GSDME TIGAR SMARCD2 UBA52 CDKL1 ELP5 PRAG1 PUM1 MIR624 ADAM15 AKAP13 DCST2 RCE1 RUNX3 TNFRSF10B PTEN PPM1D MDM2 TMEM260
ATAD2B NEGR1 ASXL3 EGFLAM CGREF1 RANGAP1 SORCS2 RRP1B MRPS31 SQLE TBC1D22B TRIAP1 ZNF506 JADE3 ZNF654 DDB2 ANKHD1 S100A2 SLC35A4 SNHG12 PHLDB1 TGM1 PODNL1 LYPD4 AKAP6
ITGAM PTPRA PRDM1 BACH1 NAV3 KMT5C UBE2J1 BCL2L1 KLHL12 CES2 NOTCH3 ASTN2 MEX3B DGKH CENPS CDS2 ELK3 NACC2 TGFBI LTBR SLC43A2 SULT1C4 TRIT1 PDGFC MRAP2
CAMK2D GBE1 RBPJ IGFL2 GPR180 CMBL ERBB2 SMYD3 STK24 GLIPR2 SLC38A2 ADAM19 SMARCE1 LMNA SPEN-AS1 CAPNS1 ANKRD17 MYO1E SARS1 POLE2 NRG1 RARRES1 PLK2 DGKZ HSD17B8
GRB7 UBE2Q2 LIMA1 CTF1 PGPEP1 ZBED4 PRX ACTBL2 TKT GABARAP TRIM32 DLG4 MFSD2A ZSWIM4 GPHN VAMP4 SLC25A22 CD70 TOP6BL PLEKHG7 SIAH2 CD79A FST EDEM1 MED26
DCK RRAGA VAV2 CCDC47 PHF14 LINC02875 UBE2G2 B3GAT2 ACTB USP4 KCNC2 KDM6A CLK3 KISS1R SLC35E4 RCCD1 EBNA1BP2 PLEKHF2 PHF23 SRD5A1 ABCB6 AARS2 MICU2 MIR219A1 KAT6A
HNRNPUL1 UBN2 CDH16 DSE SESN1 CDC73 ATF3 PLEC EPHA2 DCST1 GAS6 ARMH3 CPEB2 SBF2 CPA5 DRAP1 DCP1B UQCC1 BANF2 OSBPL3 TRRAP SUGCT SCRT2 TMEM130 AEBP2
PIDD1 ASB16-AS1 PRKCE TP53INP1 EIF3L PXDN ENTPD6 ZFAS1 LRRC47 LOC100128076 EFNA4 BBS9 SCARF1 SCN2B POLE3 KCNK18 SCNN1A CDC42EP3 SAXO1 SMAD3 TMEM217 ARHGEF12 RSF1 RXRB ANKUB1
SMTN NEURL1B NRBP2 FRMD8 ACAD11 MIR1278 TLN1 MCM4 LINC00474 ELOVL2 ZNF397 PAIP1 TNFRSF10A C12orf57 DERL3 PPDPF EGFL7 BRME1 SHROOM3 EPHB4 PLCG2 KCNN4 EXOC3 DENND6B ENOSF1
NAB2 REV3L STAU2 RDH14 RPTOR MIR1276 FIBCD1 SPEN IKBIP KRT222 METAP1 SF3A3 PRKDC PSD2 TFDP1 ZMAT3 PANX1 SKIDA1 RRAGD PTPN6 UTF1 RHOBTB2 DNAJA1 XPO7 SUGT1P3
DNAAF9 EEA1 GPC2 AXL CPM SUPT6H PDSS2 ERBIN GNG12 RPS19 CYP3A4 CEP104 EVI5L SPR JUN SLC9A3 CHPF2 HELZ SNAP29 DHRS1 CTPS1 FBXL19-AS1 GRIN2C EMC3 IQCH
CEP85L HPDL HECW1 ZNF79 CD180 CDC42BPB ZFTA JAG1 CDC50A TRNAU1AP PRC1 BIRC8 MTSS2 MTCL2 SERTAD3 PTK6 TBCB ZNFX1 CPA1 AGO1 TMA7 SAE1 SRXN1 RAB1A GBA2
EFR3A OC90 C3orf38 RIMS2 PCNA ARSG CPA2 RCC2 FARP2 PGF DRAM1 CA9 WDR54 PTCH2 UNC5B TBCK ANKZF1 CHAD TMUB2 ATXN7L3 SSBP4 NF1 DRC5 PC TMEM150B
SLC38A10 C9orf43 NT5C1B FAM13C MIR1204 RPLP2 RFLNA CCNG2 TNFRSF10D CR1L FBRS TNRC18 AKAP10 ZNF205 MIR27A WDR43 PHLDA3 MTHFD1L EIF4EBP3 THBS2 FLAD1 CFAP144 TYMS ABCB9 AMBRA1
IRF2BP2 NEMP1 CSPG4 SAC3D1 PKD2L1 GHDC CFAP57 CUEDC1 ALDH3A1 RABL6 TLE1 STRN3 COL1A1 RSAD1 CNBD2 TENT5A COX6A1 LENEP ARID3B TCP11L1 BICD1 FBXL19 FSCN1 RHPN2 NR4A2
KLHL25 ZBTB7B PRR30 MOAP1 GSN QRFP ELFN2 GSE1 SGCB GAN PMAIP1 PHC1 RHOA IQCE TNFRSF10C TSSK4 FBXL14 FADS6 ABCF2 APOLD1 SMAGP VENTX MYO3B DNAAF2 NAP1L4
BBC3 KCNJ12 RRAD STOM EPHB2 FBXL18 KNDC1 AGL LATS2 PKN2 SLC34A3 RGS12 UPF1 AMZ2 ASB16 NHLH2 FER CERS5 AP4S1 MAST4 ARCN1 UGCG MAP3K20 FAS PRSS12
ABHD5 SCARNA8 ZNF572 DOK3 STARD3 RILPL1 IPO4 LSM3 MAP4 SRSF9 COL2A1 RPS27L SLC39A7 SNORD93 PLEKHG1 DNAJC5B ANKRD19P RAB10 SLC25A45 SNX15 LRRC8B SMOC1 SESN2 MKLN1 MINPP1
GPS2 PRKAR1B RING1 TGFBR3 GYS1 XXYLT1 FTSJ3 AFAP1L1 LRRC25 ABL1 RPL21P28 ATG9A INPP5B FBXO22 MSI2 SNORA27 SDF2 MRPS26 IRF2BPL TUBB4B HOXA6 TMEM250 EFCAB5 ADRB2 BICRA
MYO1C FRG2C COL13A1 SYNE1 BIN2 RRM2B PREB N4BP2 LAMTOR4 SNORA16A MTF1 APAF1 PNPLA2 STK25 DENND5B PLCB2 ANKHD1-EIF4EBP3 REC8 ARHGAP22 TESK2 HAUS6 APBB3 CHMP4A SLC5A5 AEN
SNORA21 SNORA52 TRPC1 FGFR1 GATC PXYLP1 EI24 SUSD6 CEND1 PDGFRA RABGGTA SLC4A11 SNORA61 NDUFAF8 RRM2 GADD45A ZNF250 CCP110 C2orf81 PARP12 STPG3 GON7 CHMP7 ATG4A LGR6
UBALD1 BLOC1S2 MRPS23 PRODH DSN1 SEC61A1 MAPK10 PRR5-ARHGAP8 NKX2-6 LRR1 SMARCB1 CC2D1A
